Organism: Mus musculus
Source: miEAA, NPInter precursor

microRNAs (1):
- mmu-mir-302a

microRNA set: NONMMUG042271
